GO term: pyramidal neuron development
Species: Sus scrofa
Database: Gene Ontology annotations
Description: The progression of a pyramidal neuron from its initial formation to its mature state.
Identifier: GO:0021860
Parent terms: is a forebrain neuron development; part of pyramidal neuron differentiation
Child terms with annotated genes: pyramidal neuron migration to cerebral cortex (1)
Aspect: biological process
Evidence codes: IEA electronic annotation

Genes annotated directly (3):
- OGDH (oxoglutarate dehydrogenase): involved in, IEA
- SCYL2 (SCY1 like pseudokinase 2): involved in, IEA
- UQCRQ (ubiquinol-cytochrome c reductase complex III subunit VII): involved in, IEA

Further genes annotated to more specific terms (1):
ZMIZ1
